GO term: rRNA 2'-O-methylation
Species: Escherichia coli K-12
Database: Gene Ontology annotations
Description: The addition of a methyl group to the 2'-oxygen atom of a nucleotide residue in an rRNA molecule during ribosome biogenesis.
Identifier: GO:0000451
Parent terms: is a rRNA methylation
Aspect: biological process
Evidence codes: IEA electronic annotation

Genes annotated directly (1):
- rlmB (23S rRNA 2'-O-ribose G2251 methyltransferase): involved in, IEA
